regulation of meiotic nuclear division (GO:0040020)
Caenorhabditis elegans, WormEnrichr library GO Biological Process AutoRIF Predicted zscore

Set type: genes predicted for the term from their co-expression with genes already linked to it

Genes (200):
abi-1 act-2 aka-1 alg-5 ani-1 ani-2 ari-1.4 asps-1 B0261.7 bath-30 brf-1 C08F8.3 C16C8.12 C27C12.3 C27D9.1 C49F5.6 C50B6.3 C50E3.5 C50F2.2 cbd-1 cdc-25.1 cdc-48.1 cdt-2 cec-10 ced-3
cey-2 cey-3 cgh-1 cpb-3 cpg-1 cyb-2.2 cye-1 D1044.6 daf-18 deps-1 dgtr-1 dna-2 drp-1 drsh-1 dsb-2 duo-1 duo-3 dut-1 egg-3 ent-5 F02E8.4 F07H5.10 F23D12.2 F26G1.1 F31F6.2
F41G3.6 F45F2.10 F46B6.5 F52B5.2 F55A12.5 F56C9.6 fem-3 fsn-1 gla-3 gld-3 gldi-5 glh-3 glp-1 gon-14 gon-4 gpd-1 gyg-2 H04D03.2 H31G24.3 har-2 hcp-1 him-1 hira-1 hop-1 hpo-40
hrde-1 hrpk-2 hsr-9 icp-1 ifet-1 ima-1 ima-2 ints-7 inx-14 inx-22 isw-1 K09E3.7 K12D12.5 klc-1 klp-19 let-99 lex-1 lotr-1 marc-3 mbtr-1 mcm-10 meg-1 meg-2 meg-4 memi-1
memi-2 memi-3 mes-4 mex-1 mex-5 mex-6 mina-1 mip-1 mip-2 mre-11 msh-6 mut-7 nasp-2 nefr-1 nemp-1 nmy-2 nos-1 npp-10 npp-14 npp-9 ntl-2.2 oma-2 oops-1 orc-1 orc-4
pash-1 pgap-1 picc-1 plk-1 pold-1 pos-1 ptr-2 puf-11 puf-3 puf-5 puf-6 puf-7 puf-8 pup-2 R04D3.3 R06C7.2 R07B7.2 R09A8.2 R119.1 rad-51 rad-54.L rcor-1 rga-3 rmh-1 rnp-8
rtel-1 samp-1 scc-1 sep-1 skr-17 smc-6 snpc-1.2 snpc-4 spd-2 spn-4 sqv-5 sumv-1 sun-1 syp-5 T05F1.2 T07C4.3 T12C9.7 T13F2.6 T22D1.5 T24D1.2 tbc-2 tbp-1 tcab-1 tdpt-1 tim-1
trcs-1 trcs-2 ubxn-6 ufd-3 usip-1 W03C9.2 W05F2.6 W06B4.1 wago-1 wdr-5.3 wee-1.3 xnd-1 xpf-1 Y14H12B.2 Y24F12A.1 Y43E12A.3 zif-1 zim-3 zipt-7.1 ZK616.5 ZK973.1 ztf-1 ztf-8 zwl-1 zyg-11
